PMC6173119 F2
Homo sapiens, Enrichr library PFOCR Pathways 2023

Study: PMC6173119
Set type: genes read from a pathway figure of a published paper
Resource: https://pfocr.wikipathways.org/

Genes (9):
ABCG5, ABCG8, ACAT2, ACAT3, FABP4, HMGCR, MTTP, NPC1L1, TG
